Organism: Danio rerio
Source: ZFIN single-gene phenotypes, by affected structure or process
Aspect: biological process

Genes whose perturbation gives this phenotype (1):
- xrcc6 (X-ray repair cross complementing 6): (disrupted) xrcc6<hu2485/hu2485> ZDB-PUB-080616-2

Phenotype: response to ionizing radiation
Any process that results in a change in state or activity of a cell or an organism (in terms of movement, secretion, enzyme production, gene expression, etc.) as a result of a ionizing radiation stimulus. Ionizing radiation is radiation with sufficient energy to remove electrons from atoms and may arise from spontaneous decay of unstable isotopes, resulting in alpha and beta particles and gamma rays. Ionizing radiation also includes X-rays.
Identifier: GO:0010212
Synonyms: response to ionising radiation; response to ionizing radiation stimulus
Parent terms: is a response to radiation
